# oleate β-oxidation (isomerase-dependent)

Organism: Saccharomyces cerevisiae
Source: YeastCyc, ConsensusPathDB

Genes (2):
ECI1, POX1
